Organism: Homo sapiens
Source: Probes & Drugs

Targets (67):
- PRKD3 (protein kinase D3): biochemical pActivity 5.5
- CDC42BPA (CDC42 binding protein kinase alpha): biochemical pActivity 5.2
- RIPK2 (receptor interacting serine/threonine kinase 2): biochemical pActivity 7.58
- AKT3 (AKT serine/threonine kinase 3): biochemical pActivity 5.1
- AMPC: biochemical pActivity 6.15
- RPL19A: biochemical pActivity 6.08
- FRK (fyn related Src family tyrosine kinase): biochemical pActivity 8.5
- CLK4 (CDC like kinase 4): biochemical pActivity 6.2
- EGFR (epidermal growth factor receptor): inhibitor; biochemical pActivity 6.6
- FGFR3 (fibroblast growth factor receptor 3): biochemical pActivity 5.9
- KDR (kinase insert domain receptor): biochemical pActivity 6.25
- CSF1R (colony stimulating factor 1 receptor): biochemical pActivity 6.2
- HTT (huntingtin): biochemical pActivity 5.0
- AURKB (aurora kinase B): biochemical pActivity 5.9
- SRMS (src-related kinase lacking C-terminal regulatory tyrosine and N-terminal myristylation sites): biochemical pActivity 6.3
- LMNA (lamin A/C): biochemical pActivity 4.95
- SRC (SRC proto-oncogene, non-receptor tyrosine kinase): biochemical pActivity 7.08; cellular pActivity 7.77
- KIT (KIT proto-oncogene, receptor tyrosine kinase): biochemical pActivity 6.09
- FLT3 (fms related receptor tyrosine kinase 3): biochemical pActivity 5.7
- YES1 (YES proto-oncogene 1, Src family tyrosine kinase): biochemical pActivity 7.44
- CLK2 (CDC like kinase 2): biochemical pActivity 5.4
- WNK1 (WNK lysine deficient protein kinase 1): inhibitor; biochemical pActivity 4.9
- KDM4E (lysine demethylase 4E): biochemical pActivity 4.55
- FLT4 (fms related receptor tyrosine kinase 4): biochemical pActivity 6.2
- LCK (LCK proto-oncogene, Src family tyrosine kinase): inhibitor; biochemical pActivity 8.3; cellular pActivity 8.3
- EPHA2 (EPH receptor A2): biochemical pActivity 6.9
- BLK (BLK proto-oncogene, Src family tyrosine kinase): biochemical pActivity 8.0; cellular pActivity 6.84
- ABL1 (ABL proto-oncogene 1, non-receptor tyrosine kinase): biochemical pActivity 6.72
- RORC (RAR related orphan receptor C): biochemical pActivity 4.9
- RPS6KA3 (ribosomal protein S6 kinase A3): biochemical pActivity 6.8
- BTK (Bruton tyrosine kinase): biochemical pActivity 7.2
- PLK4 (polo like kinase 4): biochemical pActivity 6.0
- CSNK1A1 (casein kinase 1 alpha 1): biochemical pActivity 5.5
- TAOK1 (TAO kinase 1): biochemical pActivity 5.7
- ALDH1A1 (aldehyde dehydrogenase 1 family member A1): biochemical pActivity 4.45
- PTK6 (protein tyrosine kinase 6): biochemical pActivity 8.1
- CSK (C-terminal Src kinase): inhibitor; biochemical pActivity 6.28
- NTRK2 (neurotrophic receptor tyrosine kinase 2): biochemical pActivity 6.5
- FYN (FYN proto-oncogene, Src family tyrosine kinase): inhibitor; biochemical pActivity 8.22
- HPGD (15-hydroxyprostaglandin dehydrogenase): biochemical pActivity 4.5
- ERBB4 (erb-b2 receptor tyrosine kinase 4): biochemical pActivity 6.7
- MAPK9 (mitogen-activated protein kinase 9): biochemical pActivity 5.6
- MAP4K4 (mitogen-activated protein kinase kinase kinase kinase 4): biochemical pActivity 5.8
- MARK2 (microtubule affinity regulating kinase 2): biochemical pActivity 5.6
- LYN (LYN proto-oncogene, Src family tyrosine kinase): biochemical pActivity 7.7
- TEK (TEK receptor tyrosine kinase): biochemical pActivity 5.16
- RPS6KB1 (ribosomal protein S6 kinase B1): biochemical pActivity 6.3
- MAPK14 (mitogen-activated protein kinase 14): inhibitor; biochemical pActivity 6.19; cellular pActivity 5.78
- PRKD2 (protein kinase D2): biochemical pActivity 5.4
- FLT1 (fms related receptor tyrosine kinase 1): biochemical pActivity 6.8
- RET (ret proto-oncogene): biochemical pActivity 5.48
- ROCK1 (Rho associated coiled-coil containing protein kinase 1): biochemical pActivity 5.3
- ROCK2 (Rho associated coiled-coil containing protein kinase 2): biochemical pActivity 5.5
- ERBB2 (erb-b2 receptor tyrosine kinase 2): biochemical pActivity 6.2
- STK3 (serine/threonine kinase 3): biochemical pActivity 5.4
- MTOR (mechanistic target of rapamycin kinase): biochemical pActivity 5.03
- INSR (insulin receptor): biochemical pActivity 5.4
- MAP3K20 (mitogen-activated protein kinase kinase kinase 20): biochemical pActivity 5.3
- LIMK1 (LIM domain kinase 1): biochemical pActivity 6.4
- NTRK3 (neurotrophic receptor tyrosine kinase 3): biochemical pActivity 6.5
- ROS1 (ROS proto-oncogene 1, receptor tyrosine kinase): biochemical pActivity 5.7
- SLK (STE20 like kinase): biochemical pActivity 5.8
- IRAK4 (interleukin 1 receptor associated kinase 4): biochemical pActivity 5.0
- PRKACA (protein kinase cAMP-activated catalytic subunit alpha): biochemical pActivity 5.8
- PDGFRA (platelet derived growth factor receptor alpha): biochemical pActivity 6.18
- CSNK1D (casein kinase 1 delta): biochemical pActivity 6.74
- FGFR1 (fibroblast growth factor receptor 1): biochemical pActivity 6.5

Compound: PP1
